Organism: Homo sapiens
Source: Harmonizome dataset HMDB Metabolites of Enzymes
Set type: metabolite
Association: protein-metabolite associations by manual literature curation
Measurement: association by literature curation

Genes (42):
PLA2G10, ATP8A1, SELENOI, PLA2G3, PEBP1, ATP11A, PLD1, ATP11B, NAPEPLD, ATP10A, ATP8B4, PLSCR5, PLA2G6, ATP10D, PLSCR2, PISD, PLD2, PLSCR4, PLTP, ATP8B1, PLSCR1, CEPT1, ATP11C, PLA2G4B, ATP8B3,
PLA2G12B, ATP9A, ATP8B2, PLD3, PLA2G2F, PEBP4, PLA2G2D, PLA2G1B, PLD4, ABHD4, PLA2G4A, PLA2G5, ATP8A2, PLA2G2E, ATP10B, PEMT, PLSCR3

Gene list: PE(18:0/24:0)
Link: http://www.hmdb.ca/metabolites/HMDB09013
